Renal Interstitial Fibrosis
Homo sapiens, Harmonizome dataset DisGeNET Gene-Disease Associations

Link: https://www.disgenet.org/browser/0/1/0/C0235989
Set type: disease
Association: gene-disease associations curated from genetic association studies
Measurement: genetic association by data aggregation from genome-wide association and other genetic association studies

Genes (119):
- ACTB (actin beta)
- ADAMTS1 (ADAM metallopeptidase with thrombospondin type 1 motif 1)
- ADORA2A (adenosine A2a receptor)
- AGT (angiotensinogen)
- AGTR2 (angiotensin II receptor type 2)
- AIF1 (allograft inflammatory factor 1)
- ANGPT4 (angiopoietin 4)
- APLN (apelin)
- ARRB1 (arrestin beta 1)
- ATG5 (autophagy related 5)
- BCL2 (BCL2 apoptosis regulator)
- BMI1 (BMI1 proto-oncogene, polycomb ring finger)
- BMP2 (bone morphogenetic protein 2)
- C3 (complement C3)
- CCL5 (C-C motif chemokine ligand 5)
- CCR5 (C-C motif chemokine receptor 5)
- CD68 (CD68 molecule)
- CDH1 (cadherin 1)
- CDKN1A (cyclin dependent kinase inhibitor 1A)
- CLEC11A (C-type lectin domain containing 11A)
- COMMD3-BMI1 (COMMD3-BMI1 readthrough)
- CRISP2 (cysteine rich secretory protein 2)
- CST3 (cystatin C)
- CTNNB1 (catenin beta 1)
- CXCL6 (C-X-C motif chemokine ligand 6)
- CXCL8 (C-X-C motif chemokine ligand 8)
- DDR2 (discoidin domain receptor tyrosine kinase 2)
- DNAH8 (dynein axonemal heavy chain 8)
- EGR1 (early growth response 1)
- ELAVL2 (ELAV like RNA binding protein 2)
- ELP2 (elongator acetyltransferase complex subunit 2)
- EPHB2 (EPH receptor B2)
- EPO (erythropoietin)
- F2R (coagulation factor II thrombin receptor)
- FABP4 (fatty acid binding protein 4)
- FFAR4 (free fatty acid receptor 4)
- FGF23 (fibroblast growth factor 23)
- FHL2 (four and a half LIM domains 2)
- FN1 (fibronectin 1)
- FST (follistatin)
- FUT8 (fucosyltransferase 8)
- GABPA (GA binding protein transcription factor subunit alpha)
- GDNF (glial cell derived neurotrophic factor)
- GPNMB (glycoprotein nmb)
- GSTA3 (glutathione S-transferase alpha 3)
- HAVCR1 (hepatitis A virus cellular receptor 1)
- HGF (hepatocyte growth factor)
- HIF1A (hypoxia inducible factor 1 subunit alpha)
- HNF1B (HNF1 homeobox B)
- IL17A (interleukin 17A)
- IL18 (interleukin 18)
- IL1A (interleukin 1 alpha)
- IL1B (interleukin 1 beta)
- IL33 (interleukin 33)
- IL6 (interleukin 6)
- ILK (integrin linked kinase)
- KL (klotho)
- KRT1 (keratin 1)
- LAYN (layilin)
- LEFTY1 (left-right determination factor 1)
- LGMN (legumain)
- LRP2 (LDL receptor related protein 2)
- MAP3K5 (mitogen-activated protein kinase kinase kinase 5)
- MAP3K7 (mitogen-activated protein kinase kinase kinase 7)
- MAPK1 (mitogen-activated protein kinase 1)
- MAPK8 (mitogen-activated protein kinase 8)
- MMP2 (matrix metallopeptidase 2)
- MMP9 (matrix metallopeptidase 9)
- MMRN1 (multimerin 1)
- MT1B (metallothionein 1B)
- MTTP (microsomal triglyceride transfer protein)
- MYD88 (MYD88 innate immune signal transduction adaptor)
- MYO1C (myosin IC)
- NFE2L2 (NFE2 like bZIP transcription factor 2)
- NIBAN1 (niban apoptosis regulator 1)
- NOD1 (nucleotide binding oligomerization domain containing 1)
- NOD2 (nucleotide binding oligomerization domain containing 2)
- NOTCH1 (notch receptor 1)
- NR1I2 (nuclear receptor subfamily 1 group I member 2)
- NR2C2 (nuclear receptor subfamily 2 group C member 2)
- NRK (Nik related kinase)
- PDGFA (platelet derived growth factor subunit A)
- PIK3CA (phosphatidylinositol-4,5-bisphosphate 3-kinase catalytic subunit alpha)
- PIK3CB (phosphatidylinositol-4,5-bisphosphate 3-kinase catalytic subunit beta)
- PIK3CD (phosphatidylinositol-4,5-bisphosphate 3-kinase catalytic subunit delta)
- PIK3CG (phosphatidylinositol-4,5-bisphosphate 3-kinase catalytic subunit gamma)
- PKM (pyruvate kinase M1/2)
- PLAT (plasminogen activator, tissue type)
- PLG (plasminogen)
- PPARGC1A (PPARG coactivator 1 alpha)
- PPID (peptidylprolyl isomerase D)
- PPIF (peptidylprolyl isomerase F)
- PRSS55 (serine protease 55)
- PTEN (phosphatase and tensin homolog)
- RGCC (regulator of cell cycle)
- RHOF (ras homolog family member F, filopodia associated)
- RNF34 (ring finger protein 34)
- SERPINE1 (serpin family E member 1)
- SLC52A2 (solute carrier family 52 member 2)
- SMAD2 (SMAD family member 2)
- SMAD3 (SMAD family member 3)
- SOAT1 (sterol O-acyltransferase 1)
- SOCS1 (suppressor of cytokine signaling 1)
- SOCS3 (suppressor of cytokine signaling 3)
- SPP1 (secreted phosphoprotein 1)
- SPZ1 (spermatogenic leucine zipper 1)
- STAT3 (signal transducer and activator of transcription 3)
- TBX1 (T-box transcription factor 1)
- TGFB1 (transforming growth factor beta 1)
- THBS1 (thrombospondin 1)
- TLR4 (toll like receptor 4)
- TNF (tumor necrosis factor)
- TP53 (tumor protein p53)
- TPSD1 (tryptase delta 1)
- TRPC6 (transient receptor potential cation channel subfamily C member 6)
- TXN (thioredoxin)
- VEGFA (vascular endothelial growth factor A)
- VEGFC (vascular endothelial growth factor C)
- VIM (vimentin)
